Organism: Danio rerio
Source: FishEnrichr library Phenotype GeneRIF Predicted zscore
Set type: genes predicted for the term from their co-expression with genes already linked to it

Genes (67):
- sdc2 (syndecan 2)
- slco1d1 (solute carrier organic anion transporter family, member 1D1)
- dio1 (iodothyronine deiodinase 1)
- igf1 (insulin like growth factor 1)
- kcng4b (potassium voltage-gated channel modifier subfamily G member 4b)
- hsd17b4 (hydroxysteroid 17-beta dehydrogenase 4)
- dhh (desert hedgehog signaling molecule)
- ttpa (tocopherol (alpha) transfer protein)
- dio2 (iodothyronine deiodinase 2)
- shbg (sex hormone-binding globulin)
- angptl2b (angiopoietin like 2b)
- hspa12b (heat shock protein family A (Hsp70) member 12B)
- sox18 (SRY-box transcription factor 18)
- fn1b (fibronectin 1b)
- rdh1 (retinol dehydrogenase 1)
- hamp (hepcidin antimicrobial peptide)
- kdrl (kinase insert domain receptor like)
- cdh5 (cadherin 5)
- myo1cb (myosin Ic, paralog b)
- leg1.2 (liver-enriched gene 1, tandem duplicate 2)
- foxa2 (forkhead box A2)
- slc2a2 (solute carrier family 2 member 2)
- bmp2a (bone morphogenetic protein 2a)
- anxa4 (annexin A4)
- esr2b (estrogen receptor 2b)
- enc3 (ectodermal-neural cortex 3)
- gcgra (glucagon receptor a)
- ihha (Indian hedgehog signaling molecule a)
- pmelb (premelanosome protein b)
- aqp8a.1 (aquaporin 8a, tandem duplicate 1)
- rbp3 (retinol binding protein 3)
- met (MET proto-oncogene, receptor tyrosine kinase)
- agt (angiotensinogen)
- pgk1 (phosphoglycerate kinase 1)
- notch1b (notch receptor 1b)
- gas6 (growth arrest specific 6)
- st3gal7 (ST3 beta-galactoside alpha-2,3-sialyltransferase 7)
- onecutl (one cut domain, family member, like)
- plxnb2a.1 (plexin b2a, tandem duplicate 1)
- gpx4a (glutathione peroxidase 4a)
- kdr (kinase insert domain receptor (a type III receptor tyrosine kinase))
- tm4sf5 (transmembrane 4 L six family member 5)
- sele (selectin E)
- apoc1 (apolipoprotein C1)
- igf2b (insulin like growth factor 2b)
- rbp4 (retinol binding protein 4, plasma)
- dlc (deltaC)
- gamt (guanidinoacetate N-methyltransferase)
- lrp5 (low density lipoprotein receptor-related protein 5)
- cdo1 (cysteine dioxygenase, type I)
- sod1 (superoxide dismutase 1, soluble)
- robo2 (roundabout, axon guidance receptor, homolog 2 (Drosophila))
- cnn2 (calponin 2)
- myo1b (myosin IB)
- rhoua (ras homolog family member Ua)
- spns2 (SPNS lysolipid transporter 2, sphingosine-1-phosphate)
- flt1 (fms related receptor tyrosine kinase 1)
- f10 (coagulation factor X)
- cldn15lb (claudin 15-like b)
- angptl6 (angiopoietin like 6)
- heg1 (heart development protein with EGF like domains 1)
- il6st (interleukin 6 cytokine family signal transduce)
- cat (catalase)
- cav1 (caveolin 1)
- dhrs9 (dehydrogenase/reductase 9)
- itgb1a (integrin subunit beta 1a)
- soat2 (sterol O-acyltransferase 2)

Gene set: hepatoblast differentiation
